# PITPNA-AS1 (PITPNA antisense RNA 1)

Organism: Homo sapiens
Source: LncTarD

Positively regulated targets (3):
- MET (MET proto-oncogene, receptor tyrosine kinase): Cervical cancer, ceRNA(miR-876-5p), cell proliferation(+);apoptosis process(-); PMID 32460193
- SIK2 (salt inducible kinase 2): Triple-negative breast cancer, ceRNA(miR-520d-5p), cancer progression(+); PMID 34353336
- WNT5A (Wnt family member 5A): Hepatocellular carcinoma, ceRNA(miR-876-5p), cancer progression(+);cell proliferation(+);cell migration(+);epithelial to mesenchymal transition(+); PMID 31700026
